Organism: Xenopus tropicalis
Source: Gene Ontology annotations
Aspect: biological process
Evidence codes: IBA biological aspect of ancestor; IEA electronic annotation

Genes annotated directly (1):
- commd1: acts upstream of or within, IEA | involved in, IBA

Further genes annotated to more specific terms (4):
abcb6 atp7a atp7b sco1

GO term: copper ion homeostasis
Any process involved in the maintenance of an internal steady state of copper ions within an organism or cell.
Identifier: GO:0055070
Parent terms: is a monoatomic cation homeostasis; is a inorganic ion homeostasis
Child terms with annotated genes: intracellular copper ion homeostasis (4)
